GO term: adenine metabolic process
Species: Candidozyma auris
Database: Gene Ontology annotations
Description: The chemical reactions and pathways involving adenine, 6-aminopurine, one of the five main bases found in nucleic acids and a component of numerous important derivatives of its corresponding ribonucleoside, adenosine.
Identifier: GO:0046083
Synonyms: adenine metabolism
Parent terms: is a purine nucleobase metabolic process
Child terms with annotated genes: adenine biosynthetic process (3)
Aspect: biological process
Evidence codes: IEA electronic annotation

Genes annotated directly (1):
- B9J08_002290: acts upstream of or within, IEA

Further genes annotated to more specific terms (3):
- B9J08_002994
- CJI97_003933
- MET6 (5-methyltetrahydropteroyltriglutamate-homocysteine S-methyltransferase)
